Organism: Saccharomyces cerevisiae S288C
Source: Saccharomyces Genome Database phenotype annotations

Genes whose perturbation gives this phenotype (1):
- HOG1 (mitogen-activated protein kinase HOG1): null, classical genetics PMID:18552285

Phenotype: cell cycle progression in G1 phase: arrested (arsenite(3-))
Parent terms: is a cell cycle progression in G1 phase: arrested
